Neural Progenitor cells, Brain
Homo sapiens, ScType database

Tissue: Brain

Expressed markers (14):
PAX6, MSI2, SMARCA4, SOX2, EOMES, ASCL1, MSI1, PAX3, CNTNAP1, SOX1, RNF5, NES, CSPG4, OTX2
